Acute encephalopathy with biphasic seizures and late reduced diffusion ORPHA:363549
Homo sapiens, Enrichr library Orphanet Augmented 2021

Set type: genes associated with a disease
Resource: http://www.orphadata.org/

Genes (101):
PSTPIP1, CCL4, CCR7, CEACAM21, MFNG, CORO7, CFP, CD7, AD000671, CD79B, P2RY10, SH2D3C, ZAP70, RNF166, ARHGAP9, OSM, TBC1D10C, ICAM3, ADORA2A, SLAMF1, SNX20, TRAC, MOB3A, LTB, CXCR3,
PRF1, CORO1A, JAK3, NKG7, CD37, CD244, ARID5A, DOK2, ARHGAP4, NCF1B, CD79A, NCF1, R3HDM4, GPSM3, HCST, GRAP, TIPE2, CD27, PIK3R5, GNGT2, SEPTIN1, GMFG, RGS14, CNPY3, PDCD1,
LIMD2, SELL, TBX21, MAP4K1, TRAF1, GZMM, SASH3, NCF1C, RASGRP2, P2RY8, MYO1G, GMIP, CD247, FCER2, C19orf38, LTA, LAT, CSK, WAS, HCG4P11, ADAM8, RASAL3, TRBC1, SIT1, NLRP6,
CYTIP, TNFRSF4, CST7, TNFSF8, VNN2, CD52, PTPRCAP, CCL4L2, PIM2, CYBC1, FGR, FERMT3, ABTB1, ABI3, NCR3, S1PR4, ARHGAP45, PSMB10, CD48, IL2RG, CXorf65, RHOH, IGFLR1, MEI1, RHOG,
TNF
